Organism: Saccharomyces cerevisiae S288C
Source: Gene Ontology annotations
Aspect: cellular component
Evidence codes: IBA biological aspect of ancestor; IDA direct assay; IPI physical interaction

Genes annotated directly (4):
- BET4: part of, IPI with BET2 PMID:8232542; IPI PMID:8583924; IDA PMID:8756702; IBA
- BET2: part of, IDA PMID:8183917; IPI with BET4 PMID:8232542; IDA PMID:8583924; IPI PMID:8583924; 2 more
- MRS6 (GTPase-activating protein MRS6): part of, IDA PMID:8183917; IDA PMID:8583924; IPI PMID:8583924; IBA
- ECM9 (Ecm9p): part of, IBA

GO term: Rab-protein geranylgeranyltransferase complex
An protein-containing complex which catalyzes of the transfer of a geranyl-geranyl group from geranylgeranyl pyrophosphate to a Rab protein. In mammals it is composed of an alpha and a beta subunit, and associates with an accessory protein Rep (Rab escort protein).
Identifier: GO:0005968
Synonyms: GGTase-II complex; Rab geranylgeranyltransferase complex; RabGGTase complex
Parent terms: is a transferase complex; part of cytoplasm
